TNS3
Homo sapiens, miEAA, miRTarBase mature

microRNAs (16):
- hsa-miR-342-3p
- hsa-miR-8485
- hsa-miR-21-5p
- hsa-miR-1178-3p
- hsa-miR-8070
- hsa-miR-377-3p
- hsa-miR-4287
- hsa-miR-4685-3p
- hsa-miR-375-3p
- hsa-let-7i-5p
- hsa-miR-5088-3p
- hsa-miR-1238-3p
- hsa-miR-6071
- hsa-miR-5003-5p
- hsa-miR-670-3p
- hsa-miR-6749-3p
